STARD9 (Homo sapiens): relations recorded in curated interaction databases

STARD9 interacts with ABCE1 (BioGRID) [PMID 25659154]; ANLN (BioGRID) [PMID 31586073]; ATAD3A (IntAct) [PMID 22453275]; BIRC3 (BioGRID) [PMID 30948266]; CDK5RAP2 (IntAct/BioGRID/HPRD) [PMID 16169070]; CHMP4C (BioGRID) [PMID 31586073]; HERPUD1 (IntAct/BioGRID/HPRD) [PMID 16169070]; HNRNPA1L2 (IntAct/BioGRID) [PMID 30021884]; HNRNPA2B1 (IntAct/BioGRID) [PMID 30021884]; HNRNPA3 (IntAct/BioGRID) [PMID 30021884]; KIFBP (IntAct/BioGRID) [PMID 28514442]; MCL1 (IntAct/BioGRID) [PMID 26186194, 28514442, 33961781]; NDUFA7 (IntAct/HPRD) [PMID 16169070]; NEK4 (IntAct/BioGRID) [PMID 25798074]; PPP1CC (IntAct/BioGRID) [PMID 21382349, 30344098]; PRKN (BioGRID) [PMID 35256949]; RAF1 (BioGRID) [PMID 36244648]; SVIL (BioGRID) [PMID 20309963]; TRIM25 (BioGRID) [PMID 29117863]; VIRMA (BioGRID) [PMID 29507755]; YWHAB (IntAct/BioGRID) [PMID 36931259]; YWHAG (IntAct/BioGRID) [PMID 36931259]; YWHAH (IntAct/BioGRID) [PMID 36931259]; YWHAQ (IntAct/BioGRID) [PMID 36931259]; YWHAZ (IntAct/BioGRID) [PMID 36931259].